Organism: Homo sapiens
Source: DisGeNET, all sources
Class: Finding

Score 0.1 to 0.3 (6):
CDH11 SLC26A2 MGAT2 LHX3 POP1 GNPTAB

Disease: Thoracolumbar kyphoscoliosis
UMLS: C1859335
